medulla non-directional M6 local neuron 3
Drosophila melanogaster, Alliance of Genome Resources curated wild-type expression

Non-directional local neuron that is restricted to layer 6 of the medulla. Its soma is in the ventral region of the lateral cell body rind. This neuron arborizes in the posterior dorsal region of the M6 layer, covering around 148 columns. This neuron subtype includes GABAergic neurons, among other neurotransmitters.

Identifier: FBbt:00111070
Synonyms: nondirectional M6-LN3
Parent terms: is a adult GABAergic neuron; is a medulla non-directional M6 local neuron

Genes expressed here (1):
- VGlut (Vesicular glutamate transporter): (adult stage, in situ reporter) PMID:24782245
